Organism: Homo sapiens
Source: MSigDB 2026.2.Hs, Human Phenotype Ontology

Members (8):
ABCG5, ABCG8, APOB, EMILIN1, LDLR, LDLRAP1, PCSK9, PRKG1

Gene set: HP_CORONARY_ARTERY_ANEURYSM
Coronary artery aneurysm. Enlargement of the diameter (cross-section) of a coronary artery as defined by a focal dilation of a segment at least 1.5 times larger than the reference vessel. [https://orcid.org/0000-0002-0736-9199, PMID:28374180]
Exact source: HP:0030882
